microRNA set: Supt16
Species: Mus musculus
Database: miEAA, miRTarBase mature

microRNAs (2):
mmu-miR-1192, mmu-miR-495-3p
